# H3K36me3 H7 hg19

Organism: Homo sapiens
Source: Enrichr library ENCODE Histone Modifications 2015
Set type: genes marked by a histone modification in a cell type, from ChIP-seq
Resource: http://genome.ucsc.edu/ENCODE/downloads.html

Genes (1851):
MIR103A1, SNORD29, SNORD102, CAP1, CSAD, ATP6V1G2, KMT5C, SNORD79, MPST, GNL3, MIR1539, KNSTRN, HLA-E, HMGN1, CEP43, SARS2, MRPL43, EGLN2, PSMC6, SNORD76, POLR1H, KLHDC4, KBTBD4, SIKE1, DYRK1B,
EIF2B2, VPS18, ZIC2, MIR451A, SNORD43, LOC100506046, MIR3125, ARRDC1-AS1, GMIP, SLC38A2, RPS13, NIFK, ZNF581, SMPD2, NPPA-AS1, ZNF606, SNORA74A, RANBP1, SF1, INKA2, PODXL, SET, OLFML3, ZSCAN12P1, SNORD87,
MIR302D, LTB4R, SNORA61, CSKMT, MIR621, MIR3132, GNPTG, ATP5PB, SNORD49A, PPIB, YJEFN3, AGO2, TMEM147, SNORA70, TCF25, MYL12A, SPHAR, EDC4, FDPS, PLP1, SNORA2A, UBAP2L, PRMT2, RPS25, LLGL2,
ZNF552, APEX2, SRSF1, SNORD49B, EMC10, SNORD16, RNF187, UBE2M, TEX13B, MIR33B, ILF2, IFFO1, SH3PXD2B, TUBA1B, HUS1, SNORD19B, ARMCX3, DAPK3, MIR3126, ANAPC2, RPS12, HNRNPA1P10, TIMM10B, MRPL53, MRPS26,
LAMTOR4, RPL19, RETREG3, GRPEL1, ZNF768, AKIRIN1, LOC100506548, BTD, ZSCAN10, SNRPD2, GRAMD1A, CDK9, TREX1, XRCC6, ZNF300, MFSD11, RTCA, ZMAT2, ALYREF, SRRT, MIR371A, PYGM, ZNF302, HIF1A-AS2, MRPL50,
EMC8, LRFN1, ATP5MF-PTCD1, UBE2C, PTP4A3, LITATS1, MIR373, ZNF766, ERAL1, SNORA13, TIMCC, TOR1A, ERH, TAF8, CTBP1-DT, SNORD92, FCER1G, SARNP, SNORD6, ZNF251, YOD1, UCHL1, RDH11, DDB2, CFAP141,
SNORA11, NOXRED1, RIF1, EZR, CALR, MEAF6, TIMM8B, SHANK2, MIR877, SNORD110, PAXX, MIR3187, INE1, C11ORF48, AURKAP1, TMED9, TOMM22, MIR3918, LOC100506013, CDCA5, CCNL1, CHTF18, MCM2, SNORD19, NRAS,
TRIP10, MIR4700, RBMX, MIR421, RPL23, MIRLET7G, MCCD1, UBE3C, RPS2, YWHAH-AS1, SMARCAD1, ZNHIT2, MIR4517, CNTF, POLR2H, RER1, PLPP5, ANKLE1, RPS6KB2, SNHG14, C19orf25, SYVN1, MARCKSL1, RPL8, MIR103A2,
ZNF43, MIR4667, SNORA7B, EXOSC9, UBB, C7orf25, RCOR2, EIF3F, ZNF397, MIR372, TOP1, NFKBIL1, DUS1L, SNORD27, ABCA7, RNF5P1, OXA1L, MYL6, HSBP1, RPS28, MIR637, SNORA15, SEC14L1, GINS4, SNORA65,
RPL9, FOXRED1, TSACC, HCFC1R1, SRSF2, SMARCD1, LOC256880, STX4, LOC157627, MED22, CCDC137, POFUT4, N4BP2L2, STOML2, PREB, MRPS23, RPL12, GPS2, YWHAB, SNORD45B, CYCS, CCNE1, ZFAND5, COA5, MRPS11,
SNORD67, DNMT3B, SOCS3, WNK4, OSGEP, PODNL1, BLTP2, SNORD138, GTF2F1, CYC1, SNORD88A, EEF2, ARF6, ZC2HC1B, PSME2, SNORA38B, DNAJB1, LOC100189589, GSTP1, SCARNA9L, MAF1, MIR22, RBM5, ZYX, PPAN,
PPP1R15B, PPFIA1, SNORD74, MIR4709, RIPK1, RPS19, LHB, C19orf53, LOC100506233, ADCY3, SGPL1, LOC93622, SOX4, SNORD33, MIR3193, P2RY11, TRMT112, KRT18, AIRIM, SNORD58A, RPL38, KAT5, RPL27, ZNF226, MRPL51,
ZNF470, GRAMD2A, TPM1, SRPRA, ZC3H11A, MID1IP1, CDKN1B, TIMM17A, RETREG2, LOC100506649, MIR4712, MRPL11, MIR548K, LOC100505815, SNORA6, LOC493754, CHST14, SCARNA4, SNORD8, TMEM183BP, PTMA, SETDB1, EXOSC4, LOC100132273, B3GALT1,
RGS16, PSMC4, TUFM, MIR3618, FBXO45, GATAD1, COPS6, ZBTB3, CBR1, WDR86, MIR1238, LSR, SNORA8, SCARNA8, CPTP, SNORA7A, MIR4292, RNF26, PHB2, MIR553, CWC15, MIR30E, BEX1, SNORA66, PYCR2,
MIR200C, MIR4639, DBI, SLC43A2, NANOG, TIMM13, LOC389765, FAU, SNORA78, MIR4754, LSM7, GRK6, GET3, SNORD58C, BACC1, NOP16, GALT, MIR4531, SNORD22, MIR93, MIR3130-1, NOP10, ZFAS1, PNN, YIPF5,
PARP2, MIR3136, FAM174C, MIR195, C21orf91-OT1, HNRNPC, SNORD70, PCBP1-AS1, NCAPD2, SNORD31, APEX1, SCARNA11, DUS3L, ANP32A-IT1, UTP3, RNASEH2C, POGK, GPC2, SAT1, BRICD5, MIR1304, CLDN15, MIR222, DNAJB2, MIR19B1,
EIF1AD, FZD5, ZC3H10, SNORA56, TACC3, TMEM234, DELE1, IZUMO1, SNORD66, MIR671, NGDN, SNHG1, IGSF3, MIR1278, PYCR1, MIR3940, MRPS12, MKI67, MIR3926-2, SRSF3, SNORD103A, ZNF567, LOC100129518, SELENOH, PSPH,
MIR4723, SNORD57, B3GALT4, NAPRT, MIR142, MIR1272, SLC27A3, RPL23AP64, MIR18A, RPUSD1, LOC100216546, RPL36A-HNRNPH2, ZDHHC13, TCEAL4, BCL2L2, DRAP1, DNAJC9-AS1, ZPR1, LOC100131176, C6orf163, AURKB, MIR4668, BTG1, SNORA16A, LINC00294,
RPL15, DCAF12, FBXL9P, VMA12, RPS7, MIR30C1, UQCRQ, CYP27B1, TMEM125, GARIN5A, MIR205, TELO2, CCT5, CDC20, MIR326, SH3BP5L, UQCC2, ZNF544, TOE1, MED28, VAPB, MIR3656, SNORD78, RCN2, SLC33A2,
SF3B4, RPS10-NUDT3, SNORD18C, AKR1A1, CCT6A, TSPYL1, EIF2S3, MIR1291, MIR643, RPS24, RPS27, TUBB2B, C1orf35, SNORA2B, NUDT16, C18orf32, TIMM10, PFN1, MIR1251, MIR4653, ADAMTS13, MUS81, GPX8, CKAP4, MRPL20,
ERCC3, CAD, SNORA33, MIR25, APH1A, GABARAPL2, CPT1B, RAN, MAGOHB, ZNF542P, LOC100506472, ZFP36L2, MIEN1, TAF7, SNORD105, SNORA50C, MPV17L2, SNORD45C, WDR18, CBX2, NOP9, LOC440600, GFUS, RRM2, PPAN-P2RY11,
PSMC3, LOC100289511, RCC1, ZNF500, PTPRCAP, UQCC3, RBM15, PPBP, HILPDA, YTHDF1, UBXN1, SNORD24, LDLR, BAK1, LTB4R2, RPS15A, ZNF626, MAP4K2, RPL22, PSMB3, CYP2S1, SCARNA1, TBCB, SNORA81, RBM14,
DNPEP, EIF5, MIR1237, SNORA57, IRS1, MIR130A, MIR302A, MRFAP1, SNORD69, ATXN7L1, CDK2, SFT2D1, GADD45G, RPL28, SNORA72, CBY3, PCNA-AS1, SNORA38, RPS11, CROCCP2, MIR4647, SNORA9, CSTB, CFAP251, STRAP,
MRPL3, TRAPPC4, LINC02210, MIR937, NDUFS6, BANF1, KMT2D, PSMD2, SNHG4, ZNF561, RPL11, ZNF674, SNORD38A, SNORD25, SNORD45A, DDI2, DEDD2, MIR663A, MIR4426, GGA3, COX8A, CTNNA1, SNORD88C, GNAS-AS1, DERL2,
MIR1248, HDDC2, TSSK4, FHDC1, CIRBP, EXOSC3, HSH2D, SRP19, SCARNA12, PEBP1, RFLNB, SREBF1, SNORD46, PACS1, SETD6, RPL5, MIR7-1, LAG3, HMGN2, NTMT1, MIRLET7F1, CCNG1, MIR3944, TTC31, RAB24,
RPL35A, MSRB2, DMAC1, SNORA41, FERMT3, SPACA4, PDRG1, DMAC2, TNFRSF12A, PSMB4, NOP53, SNORA3B, PRELID1, NDUFAF4, RPLP2, ARL4D, TMEM223, RPL10, DANCR, MIR4691, C6orf62, USP19, YDJC, SCNM1, BTN2A1,
RFC4, TSPOAP1, SNORD36B, ARF1, RAD9A, VMA22, HNRNPH1, SFPQ, PGK1, ATP6V0B, MIR559, MUM1, MANF, TRIM46, SENP3-EIF4A1, SLC7A3, AP1B1, MRPL9, SNHG15, MRPL28, MIR1909, MIR4688, HIGD2A, THY1, SACK1G,
IQCK, DESI1, SNORD124, PIM2, ZIK1, SNHG12, RPL32, GADD45B, CD99L2, ZNF629, CHD1, CNPY2, CCN1, WDR97, EID3, TMEM165, MIR3941, SOX15, MIR939, GMPPB, NOL12, MIR3064, DAZAP2, MIR363, SNORA3A,
PPP1R15A, KHDC4, DNAJB14, ACTG1, UROD, OGFOD1, TRMT5, SUMO4, ZSCAN12, MIR1322, MRPL12, NDUFB4, HTRA2, SNORA18, MIR367, FKBP11, HPDL, TAC4, MIR3687, ELMO3, AGER, LOC646862, SLC35H1, NUP62, MIR590,
TRIM28, LITAF, GPS1, RPL34, INTS1, SNORD91B, ACO2, LINC00273, SNORD44, PHF1, MIR1229, ANKRD30BL, RPL29, MIR335, NELFB, TCF20, ECM1, SNORD63, DPH2, ZNF217, ZNF593, SMIM7, RPL17-C18orf32, ARFRP1, TAS2R4,
LRSAM1, TMEM177, FAM193B, LRRN4CL, SNORD35B, ERCC1, SNORD75, TPI1, LOC100507246, WDR1, ORMDL2, CERS4, ZNF281, TSNAX-DISC1, FBXO2, TRIML2, FLJ33065, MIR92A2, NPM1, CATSPERQ, DSCC1, SNORD20, RPL36, MIR1231, ZBTB37,
C8orf33, AHSA1, SCAMP3, SPHK2, DENR, PHF5A, ZNF699, DOCK1, SOCS1, ZSCAN16, TINF2, RPS3, PMS2CL, SMIM26, NFATC2IP, B4GALT2, MIR106B, LOC100130522, RPL4, XXYLT1, ZNF639, COMMD6, THEM4, LOC400680, CDV3,
SCARNA15, SNORD54, HNRNPU, CAPZB, MIR103B2, SNORD101, SHMT2, SCARNA16, SNORA71A, SNORA31, IRGQ, RPL31, ARFIP2, SNORD77, KIF2C, HSP90B1, SNORA69, CCNF, SNORA10, SNORD71, SNORD11B, ZNF598, LOC100506469, NFKBIA, UNG,
PLD2, SNORD104, MIR296, DHCR24, SNORD50A, LOC650368, MIR130B, ZNF268, PPP1R35, CCDC51, RPA2, MRPS15, ANAPC11, CCAR2, LOC100133957, C19orf48P, SNORA55, TCEAL8, SYCE1L, COX4I1, MIR1914, NLK, OAZ3, PRAG1, VCL,
TROAP, RPL14, OXLD1, H2AX, RING1, LOC100288123, MIR3648-1, TSC22D1, AOC2, ZWINT, ZBED10P, REPIN1, RPL13, ATP5F1B, ATN1, HACL1, TSPAN4, KRT8, TUBGCP6, PDCD5, LIN28A, INSIG1, PIP4P1, CD320, COX7C,
LOC644961, MRPL52, EPCAM, TRAPPC14, SNORA63, HMGB2, KBTBD3, MIER2, ZMYND19, MIR3652, MIR150, MIR107, IER3, RPLP0, SNORD96A, PCNX3, RPL7A, MIR298, RAE1, GIGYF1, MRPS2, YPEL3, ABCB6, MIR4644, QPRT,
SNORD119, NOP56, GPN2, LOC144438, ORC6, RPL13AP5, ARHGAP35, FAM229B, SNHG9, RPL26, SSRP1, SNORD15A, SNORD34, RAD23A, DPPA4, FBRS, MIR20B, ZNF721, MIR3658, MIR17, SLC29A2, LOC339874, SNORA20, SURF6, BUB3,
GABPB1, CDT1, LRRC14, RPL35, ZFYVE27, MIR1224, APEH, MIR4728, FIBP, MCM7, XBP1, RBM4, HNRNPDL, PHYKPL, ATXN7L3B, SCD, MYBBP1A, SNAI1, GAS8-AS1, NSMCE4A, GPAA1, MPHOSPH9, TIMM29, FLJ45513, SPRY4,
TMEM129, CDCA3, RPS9, SNORD55, OGG1, RNF167, HDHD3, MIR106A, MIR374C, SNORD12C, SNORD88B, LOC284009, KRABD2, MIR3138, UTP14C, RANBP3, SNX33, SNORA71B, HNRNPA1, LOC285456, MIR141, MIR4732, SNORA27, SPIN3, MRFAP1L1,
MIR2861, SNORD73A, RPL18A, CCDC106, SSR2, NDUFS1, RPL3, MAT2A, SPRYD4, IDO1, SPIN1, SNORA5C, SNORD105B, H2AZ1, RPS4X, GALNT17, RPS26, RPL36A, FBXO22, FBXO22-AS1, SLC35A4, PPIEL, EEF1G, TUBB4B, SNORA2C, RPS6,
MIF-AS1, HSPA5, KIAA0930, ATIC, FTSJ3, CCN2, RPS20, MIR302B, ECH1, RNF31, PWWP2A, YRDC, NOC4L, MIR664A, POLR1E, RPL27A, SNORA75, DMWD, NSUN5, DDIT4, MRPL46, CCDC61, SDHAF4, PEX26, GABARAP,
MIR4326, PSMB7, SNORA74B, MIR4461, DVL2, RPS5, TCEAL9, USF2, SNORD60, SNORD28, MIR3960, CCDC142, SNORD50B, ZNF202, TFAM, LOC283624, RASL11B, TPT1, SNORD68, LEFTY1, ATF4, LIAS, EEF1A1, THOC6, SNAP47,
MIR647, ZNF513, TMA7, RBM39, TIAM2, MT1X, HSF5, SCRIB, MIR4658, EIF4A2, NR2C2AP, HSPE1-MOB4, COX5B, CLASRP, ECI1, SNORA5B, NME4, CHML, MIR3198-2, EXOSC2, MIR3939, PIGK, CYCSP52, SHARPIN, PSMB5,
SNORA53, MIR34A, YIPF3, ZNF696, C11orf68, LOC728024, AARS2, SNORA79, PAK6, LINC01000, DCTPP1, SNORD38B, CPSF7, ALAS1, IFITM1, YIPF2, AMIGO3, DSE, MIR135A2, MIR1292, UBE2S, MATR3, SETX, AP4M1, TST,
SNORD12, POLR2C, TRIAP1, SLC25A5-AS1, LMAN2, PDF, WDR53, MLF2, SDF2L1, TOR1B, RRP7A, SNORD1C, MVP, LRPPRC, ZNF708, MIR4743, RNASEH2A, HYOU1, TBC1D22A, POT1, STUB1, SNORD4A, R3HCC1, DENND2A, QPCTL,
SNORD111B, PBRM1, CDK5R1, SERF2-C15ORF63, NDUFA6, ACADVL, CFAP57, C18ORF21, TMEM115, MIR324, UBC, OIP5-AS1, GATC, ZNFX1, RPL7, TRAPPC2L, SNORD9, RHOT2, CTSV, VAMP2, NR2C2, UXT, ATP5ME, TPST2, CYTH2,
RILP, IP6K1, VCPKMT, MYO19, PRR22, SNORA36B, POLR2I, CORO1B, SNORD48, TUSC2, FADD, SNORD36A, POLR2L, BACE1-AS, C3orf18, RABGGTB, UTP14A, RNF181, TONSL, TMEM230, SNORD21, SNORA36A, SNORD18A, EXOC7, C1orf52,
SELENOS, INTS15, SNHG20, TMEM81, SNORD94, MIR371B, TSPAN6, EEF1AKMT3, APOE, MIR3609, SENP3, IPO4, RFC2, BEX4, FLJ40852, KDM4D, RPL39, LOC641467, LOC100505624, LOC100287042, PSME1, CCT2, TRMT1, COG8, DMAP1,
SSNA1, LOC100190939, SNORA29, NR1H2, JMJD8, RBM8A, NOL6, DECR2, RBM23, LOC148413, ZNF660, PPP4R2, MIR4685, CHMP5, PRDX3, SNORD95, SNORA71E, SNORD58B, OVCA2, ARMCX6, SNORA23, LLPH, PLIN2, IDH3B, SNORD121B,
ZNF772, RBM5-AS1, ANAPC15, GFER, RSAD1, ZNF137P, SNORD126, CENPM, RPS14, SNRPD3, RABAC1, ARF5, SLC35B2, PTTG1, SNORD26, MCM5, TMED10P1, PHF23, PCGF1, MIR18B, GSDMB, SNHG29, MIR186, LOC401588, SNORA68,
MIF, PGM3, ZNF558, SLC50A1, SPRED3, CENPI, SNORD91A, NLGN2, SNORD99, ZBED6, RPL10A, MIR4482, EIF4A3, SNORD139, DNAJA1, CD2BP2, RBM14-RBM4, MRPL39, ZFPL1, PSRC1, YBX1, SNORA64, CLHC1, LOC100130357, FIS1,
TRAF7, CKAP2, SRSF7, SNORD5, SPOUT1, RPS16, PPIL6, LOC100527964, SRSF5, MIR103B1, SNHG5, PHB1, TXNL4A, RPP14, MIR301B, LOC100129361, PRKCSH, RHBDD2, SCARNA10, IP6K2, NDUFS8, PSMD7, BCKDK, SNORD2, TSNAX,
DKFZP586I1420, TYMSOS, SDHAF2, CREBZF, ZNF770, MIR19A, ZC3H12A, SNORD127, SNORA21, ZNF609, SCARNA13, C1orf226, ZNF496, SNORA32, MIR3671, TRMT2A, EIF1B, MIR497, MIR1266, SLC52A2, PRPF8, RFWD3, NRF1, TSTD1, FAM32A,
ELOB, HSPA8, NIPSNAP1, GPX1, PLGRKT, PIMREG, SUPT4H1, SNORA60, L1TD1, EPB41L4A-AS1, SNORD1B, EIF1, PACC1, DHCR7, SNORA77, AKT1S1, SMAD7, SCARNA6, RPL32P3, MIR3130-2, USP21, SNORA4, LTAP1, BRF2, RPL18,
ZNF12, CHAC1, SNORD123, P4HB, ODAD3, SNORD52, LOC100129034, DYNLL2, SNORD36C, SP1, SNORD61, MIR92B, MIR3620, MRPL36, GRIK5, UBE2D2, BAX, MUTYH, ATP5MF, HIF1AN, BAZ2A, CCNA2, RBM3, STX5, COA6,
MSMP, PPDPF, CES2, UBL4A, SNORD103C, MIR144, NPPA, ISCU, TUBB2A, LOC100506321, PRDX2, SNORD93, NXF1, SMNDC1, TMEM161B, ABHD11, MIR555, LOC100506668, DDX41, SNORD1A, FTL, LOC100128361, AKR1B1, MBD1, ZNF134,
SNORA51, PCBP1, SLC38A6, MIR1236, PRIM2, SNORD83A, DNTTIP2, COASY, UNC50, ZNF34, MIRLET7A1, MIR4761, SNORD42A, BEX3, ZNF740, DDX51, MIRLET7D, RPL41, RPL37A, SRCAP, PRMT5, MIR3654, ATP13A1, EXOSC6, MIR518A2,
TUBG2, VPS25, RPS10, ZNF205-AS1, SDCBP2, ARMCX2, LOC100505894, CDK4, CD24, SNORA44, SNORD59A, KAT14, ZNF551, WEE1, SNORA62, APRT, AK2, RPS3A, SEC61A1, PIK3C2A, FGFR4, FGD5, MIR205HG, PIGW, IL4I1,
LENG9, WDR89, SNORA1, SLC24A2, ZNF564, SNORD35A, MAMDC4, SDHD, PURB, RPL6, ZNF320, H3-3B, CSNK1A1, MAZ, NDUFAF8, RND3, SNORD90, BICDL3P, PPP2R1B, MIR636, FSD1, TEPSIN, SNORA24, PLXNA1, ZNF211,
SNORD41, MIR92A1, CDKN2AIP, SLC20A1, GSTO2, SNORD42B, PNMA8A, SNORD59B, DLG4, NUP160, CRTC2, PPP1CA, LOC100630918, SNORD100, MCL1, DDX28, AEN, PMAIP1, SNORD97, LOC401980, NDOR1, PCK2, MIR302C, MIR612, TMEM208,
SNORD103B, FUS, C22orf15, LOC100130705, TMED4, TRIM41, FZD7, SNORA22, MIR4775, SECISBP2, APOBEC3D, SNORD37, SNORD4B, NSUN2, MCM3, ZNF416, TWNK, SNORA40, SNORD11, HASPIN, RACK1, MTCL2, SNORD53, MIR623, SNORD82,
TESK1, PPIA, MPI, SNORD10, ZBTB24, QARS, SPPL2B, MIR4449, KRTCAP3, CBX5, LOC100128398, C10orf95, MFAP4, GAS5, MIR124-1, MIR5047, BRD1, SNORA80E, SRSF6, TMEM127, POLG, MIR198, RPL17, SRD5A1, GNPDA1,
SNORA28, PARP6, ULK3, EHMT1, DUSP1, MIR21, MRPS7, FEM1C, C1orf122, EMG1, SLC25A11, TUBE1, SNORA70G, MSL3B, MIR3124, MRPS17, EMC6, MORN1, ATXN7L3, PRDX5, GALNS, SNORA71C, TRIM71, BAG1, CDCA4,
SNHG3, TDP2, TAF10, ZMIZ2, CDIPT, CLDND1, BCL2L1, ZNF189, NUCB1, SNORD89, RFX5, SNORA19, RPL23A, MIR4721, RPL30, ZNF200, PKMYT1, RIC8A, SNORA5A, GPRASP2, HEATR1, RPS8, RPLP1, MLX, ADM5,
MED24, SNORD23, NT5C, MIR3162, SNORA71D, MCTS2, RAD54L, SNHG7, FTH1, PSMB6, SNORD86, PDCD2, EIF3I, NDUFA5, PIM1, CD68, MIR451B, PPOX, EIF3K, INTS11, TRPV1, RSKR, CLP1, SMIM15, MIR1976,
RANBP6, MIR374B, LOC100506314, TSR3, LCOR, MIR4745, CSNK1D, MSH4, MRPL15, TMEM183A, FOXO3B, SCARNA5, SNORD65, TKT, BCL2L2-PABPN1, FBXW4P1, RNF44, DUSP6, SNORD81, PABPC4, GRINA, AUH, ZWILCH, PGP, TMEM203,
CIT, TMEM14C, HJURP, ID1, UFSP1, LPIN2, PPP4C, DUS2, AKR7A2P1, SAT2, ZGPAT, POP7, ATF5, DDX56, TBC1D17, SLC13A3, LOC100128531, RBM15B, FBXL6, TRIM56, PBX2, SNORD83B, DQX1, GNA12, SNORD15B,
NUCLEOLIN, TOMM40, MIR101-1, HNRNPA2B1, ELAC2, KRTCAP2, RPS15, SNORA26, TMSB4X, SLC25A5, LOC100129726, SNORA25, ITGB1BP2, RBM42, CHMP2A, MMP14, MIR33A, EIF4A1, ISYNA1, SNORA48, UBA52, DYNLT4, RGS2, CCNB1, EBLN2,
TARDBP, RILPL1, RELA, KAT8, SNORD12B, MYNN, ESPL1, SNORD51, MRPL49, MIR452, RRP1, RPL7L1, ZSCAN25, SNORD18B, SNORD32A, DUSP3, LOC284801, TXNIP, WDR77, POLDIP2, SNORD72, MRPS16, ZNF550, PYGO2, SEC61B,
TMOD4, OST4, YY2, RBPMS, IGBP1, SERBP1, NRN1L, MTRNR2L2, METTL1, ADM, IREB2, CIAO1, MIR4730, MIR1204, LRP5L, SPSB3, RPS21, SSR3, CYREN, HNRNPAB, IMP4, SSBP1, NDUFB10, SNORD80, ERGIC3,
MIR4797, EIF4G2, CHST6, MIR4690, HSPE1, RESF1, SLC3A2, MIR4784, SNORD117, RPSA, ZBTB6, RUSC1, CFAP119, MIR19B2, GLUL, DGCR11, LOC388796, MIR1306, SNRPB, KPNA2, COX6A1, ZNF322, SNORA52, NDUFS3, PPIF,
MIR26B, FAM241B, MIF4GD, NOC3L, GAPDH, MIR624, MIR26A2, RTL6, MIR1206, DDAH2, RPL24, SNHG32, CLPTM1L, SAMD1, HACL2, SYF2, SIRT7, ZNF414, MIR1234, NACA, EEF1B2, RSL24D1, PHF7, RPL37, SNORA17B,
CIRBP-AS1, MIS12, ALDOC, BAP1, FDXR, HOOK2, SNORD30, NDUFA7, PSIP1, RPL13A, NHP2, SNHG8, SNORA17A, RABL6, E2F4, GLIS2, CIAO2B, MIR663B, RECQL4, ZSWIM1, TAX1BP3, MIR1282, IDH1, ACTB, SNORA67,
TMED1, SNORA54, MIR148A, MIR221, SNORA30, SDR39U1, MRPL17, SNRNP70, ZNF577, MIR20A, SCARNA27, SNORD56, SNORD47, ABT1, NKIRAS1, POLR1C, LOC647946, FAM50A, C15orf40, CCNL2, ARHGEF39, TERF2, LTV1, CIDEB, MIR3926-1
